Organism: Drosophila melanogaster
Source: ChIP-Atlas target genes
Method: ChIP-seq peaks within 1 kb of the transcription start site, averaged over public experiments; at most 1,000 genes are listed

Genes ranked by mean peak score (1000):
Hsp70Ba, TAF1C-like, MESK2, CG32939, CG18542, mtSSB, Capr, CG5916, Mic26-27, eca, CG9444, p24-2, Unc-115b, ave, Rpn6, Hacl, Hsp22, CG4456, CG8613, CG1965, CG1105, Gp150, mnb, CG6788, RhoGAP93B,
SCCRO4, Pex23, C15, kibra, Hsp70Ab, Hsp70Aa, mth, Ptpmeg, Epg5, MED7, Cap-H2, Creld, Vps36, Liprin-beta, rngo, Cdc50, mi, RabX1, RpL32, CG7943, Prosalpha7, CG1671, Unc50, CG8043, CG11755,
Coq7, CG11857, CG14441, CG14440, pug, CG46459, CG14683, stx, ras, Nrg, Dpit47, Adf1, CG31122, CG10864, XNP, CG5116, CG42488, CG17129, CG4502, eIF3c, CCHa1-R, janB, janA, Sry-beta, Sry-alpha,
pds5, Mppe, PIG-C, Dpm2, CG12016, CG5004, osa, Pxt, nclb, CG30016, CG30015, Usp47, RhoGAP68F, ND-SGDH, DnaJ-1, Sec23, MTA1-like, Jwa, Zdhhc8, BCL7-like, nsl1, c(3)G, Acyp2, Tango6, Nak,
Ndfip, Krn, CG7484, cyst, jagn, CG6325, ATbp, CG9215, CG8097, row, Paip2, Oatp30B, OstDelta, CG14488, Spx, Rbcn-3A, CG9636, CG33722, CG18749, CG11964, Ino80, Aptx, CG9641, CG3165, RpS13,
Pp2A-29B, CSN8, Ube3a, NiPp1, CG7600, CG6805, Mms19, Kat60, Fibp, Deaf1, rux, MCTS1, Hil, CG9945, CG4281, CG14054, PpD3, CG34409, CG12948, Pex10, CG12099, PolA1, M6, Glg1, RpS10b,
snama, Smurf, CG30105, CG9175, Rs1, CG30373, Pym, Snx27, SMC1, Hsp68, pad, SF2, Sik3, Klp67A, CG4452, vimar, CG30156, CG17002, Mcm5, Art1, Pvr, CG12096, Bap60, Atx2, GC1,
CG12213, His4:CG33909, His4:CG33905, His4:CG33903, His4:CG33901, His4:CG33889, His4:CG33887, His4:CG33885, His4:CG33883, His4:CG31611, His3:CG33866, His3:CG33863, His3:CG33860, His3:CG33857, His3:CG33854, His3:CG33851, His3:CG33848, His3:CG33845, His3:CG33842, His3:CG33839, His3:CG33836, His3:CG33833, His3:CG33830, His3:CG33827, His3:CG33824,
His3:CG33821, His3:CG33818, His3:CG33815, His3:CG33812, His3:CG33809, His3:CG33806, His3:CG33803, His3:CG31613, Dbp45A, CG13742, PGAP3, Hsepi, hdm, Ykt6, bun, Kpc1, CG42542, CG5273, shtd, CG6299, CG6294, l(3)73Ah, CG32163, Usp5, BtbVII,
bigmax, Hmu, U4-U6-60K, CG7564, fra, CaBP1, jvl, eff, Pif1B, Pif1A, CCT7, wake, loco, CG5757, CG5098, Flo2, CG32590, Grx5, Ubc7, SMC3, PRL-1, EndoGI, Polr2J, CG15141, CG30349,
CCT8, CG12118, Naa30A, CG11409, spin, CG18596, sud1, PIG-S, CG11168, CG7289, CG15362, CG15356, Wdr33, CG2182, hts, CalpA, gammaCOP, wmd, levy, Su(var)2-HP2, Sec61beta, Tnpo-SR, Snapin, HemK2, alph,
CG31041, mute, PIG-V, Plap, CG31922, Spec2, RpL13A, Dph4, Rab10, CG17068, klar, Coa8, CG14818, BORCS6, CG4612, Brca2, gb, CG5815, Mgat1, CG43308, mRpL4, CG4440, dgrn, Sec20, Kyat,
Sumo, Oseg2, RpL26, CG3902, Sec61alpha, Daxx, drn, Srp14, EloB, CG13692, CG11885, mRpS17, Nop60B, mrn, CG12301, tHMG1, CCT1, Taf7, Hsp110, EMC1, brun, CG2614, CNBP, CG9849, CG12163,
Rrp40, Eno, CG3744, CG31381, CG11089, Spt3, DCAF12, rb, CHOp24, Nup153, CG9784, Mtch, Mkp, CG34140, CG42271, CG11030, Girdin, MnM, udd, Cul4, Rab35, l(2)k01209, cnk, pix, Srp68,
CG14657, FAM21, CG11180, su(w[a]), RpL18A, MESR4, sov, mRpL17, Tudor-SN, Pep, CG34263, Rab21, Coa7, Nipsnap, Atf-2, Sf3b1, Nle, CG1407, CG12129, wgn, prg, Agpat2, Pcif1, smid, SMSr,
RpS2, ssh, shi, Nmnat, bic, CG17574, Lk, CG34039, eIF3f1, dome, Ubqn, rno, mri, CG2924, TTLL4A, Vps45, CG9393, wfs1, Nup133, aurA, CG3281, Chc, CheB38c, CG9331, GCS2beta,
CG5131, Zip99C, CG34133, CG13096, nanos, Tpr2, CG11779, Bulli, CG10147, Spn, mthl2, TM9SF3, Tmem63, Sac1, Psf1, uno, CG32318, Rga, Atu, RtcB, HDAC6, CG9114, spas, Miro, elm,
MED27, Rab30, Caper, su(sable), Dredd, sif, sau, CG15387, RpS28a, Mgat2, Axn, eIF4E6, CG1951, jigr1, hfw, Mur2B, CG3740, CrebB, IntS4, lost, CG9853, Hcs, HDAC3, CG45100, IKKepsilon,
CG31678, sw, RNaseZ, CG12909, mRpL42, PIG-N, btn, Efa6, TAF1B, Invadolysin, CG42759, CG15118, CG15111, dUTPase, Art8, RtGEF, La, CG4853, asp, lqf, garz, CG8841, usp, CG4313, Actn,
CheA56a, CG30122, Dpm3, sav, Ublcp1, Sirt7, mam, RN-tre, RanBPM, CG1142, ND-B14.5A, CG5510, Usp1, omd, flfl, Vap33, tej, Sirt4, CG4119, chk, CG45092, Atpalpha, Ptp61F, 312, Nup358,
raskol, Ubc6, eIF1A, Vps39, CG10418, ND-ASHI, Fum1, Cul5, Bicra, Usp7, pon, conv, Sps1, Alms1a, Vps16A, TrpRS, Vps15, CG8420, foi, GstO1, mbt, CG16952, CkIalpha, Rrp46, Irp-1B,
tkv, Tsp39D, CG10347, ATP7, CG4707, CG42361, CG42360, a10, SkpA, Hmt4-20, Fit2, Syx5, CG5861, Lap1, Agps, Regnase-1, zf30C, PGAP5, Stt3B, CG11839, tant, Jon65Ai, CG14442, Tao, eRF1,
Rbbp5, Tfb1, Cap-D2, Bub3, Arc2, wdn, Prp39, fax, Serinc, PIG-U, CG13097, ArfGAP1, HP4, CG8209, upd2, sordd1, CG3760, CG30427, Pop2, CG6928, CG9776, CG14645, Rab39, Pdp, wapl,
E2f1, CG6761, CG16711, sra, Bin1, CG8578, ArgRS, mRpL37, fy, emb, Syx8, Rbp1, nonC, Atx-1, Socs16D, IntS8, CG5174, THG, Rnmt, CG7457, viaf, mu2, boca, Vps13, Rpe,
Cnb, barc, Aef1, CkIIbeta, cert, Xbp1, Magi, CG9406, Sar1, aux, CG31516, ewg, CG3777, CG3609, CG15390, Atxn7, RpS30, ast, S, UQCR-14, KLHL18, GCC185, CG30389, CG14561, mxc,
Larp7, CG8950, Mov10, Yip1d1, Ttc19, Acn, Trp1, pyd, ORY, Rme-8, homer, Liprin-alpha, grsm, Spc25, Idh3b, msl-1, l(3)psg2, CG10336, MCU, Hsp83, CG14965, scny, Ppat-Dpck, lilli, bocks,
NTPase, CG8312, SERCA, Rpn10, TfIIFalpha, CG9044, CG1024, RpL34a, PIG-P, Tcs6, Trmt61, Bka, Scsalpha1, snf, Cdk7, cactin, Pp4-19C, COX7A, Arl2, Polr1D, brat, Apt1, CG8003, CG32066, psidin,
PIG-L, kis, Cep135, CG9135, Ehbp1, Slbp, Rpn2, Hsp70Bb, mRF1, CG9426, mTerf5, Non3, Rab19, Galphas, CG8405, unc-104, Sod2, Arp53D, side-VII, Pnn, Mapmodulin, bcn92, Nsun5, CG42359, CG8321,
eIF3a, CG1074, fwe, Phm, Pask, CkIIalpha-i1, tyn, fln, Nca, CG7646, Smg5, Ance, rut, AIMP3, Prtl99C, CG7650, CG42592, Atg16, CG42855, THADA, Hers, Pi3K92E, Lrrk, Hsp60A, rump,
Upf1, mgr, Pitslre, Irbp, CG4042, Dci, RpS7, Anp, Sym, Madm, CG4622, CG11413, Ttc1, CG14882, chif, CG4455, Hyls1, CG2224, CDase, Polr2H, EMC3, Dpy-30L1, CG11247, ana2, MrgBP,
Ggamma1, CG13751, CG6923, CG43062, trio, CG9205, Sec3, COX7B, sofe, CG2186, ms(3)K81, Rb97D, CG5500, sut1, slv, lectin-22C, Su(dx), Odj, CycT, RIOK2, GlnRS, gudu, CG5149, Pak, AspRS-m,
Nph, Nlp, Der-1, Syb, Sf3a1, Irc, corolla, ND-24, HDAC4, CG15743, Ptpa, CG9662, CG15412, CG15073, Wdr92, RpS5a, Prestin, Chchd2, RpS24, CG3732, Papss, Ent1, pan, pod1, C3G,
bai, Ythdf, Top1, Hsc70-3, cm, sloth2, sloth1, gzl, His2A:CG33808, fab1, CG33981, CG14270, CG10803, beta-PheRS, ecd, CG13806, Cortactin, AnxB9, pic, CG7966, mib1, CG2247, CG1703, Hsc70-5, CG8531,
okr, CG3558, r2d2, dpr19, Hsp70Bc, Herp, CG33303, P58IPK, Patr-1, bdwf, CG11403, Usp10, Asator, Spag1, CG3065, CG10904, inc, Lhr, CG14795, Bap55, chm, Pi3K68D, CG42788, Spred, Pde11,
CG15160, BEAF-32, Dd, CG1486, Vago, Rpn5, Hat1, CG2076, z, boi, RpS23, qkr58E-2, qkr58E-1, TER94, lolal, S6kII, Der-2, CG10914, Hip1, IKKbeta, CG5013, Vps13D, CG10973, bdg, Hmr,
CG2124, Cubn2, CG14130, wcy, CG4949, hop, Tim8, Mob2, CG7394, heph, Rab7, CG2003, Epp, myo, ey, ckn, aPKC, Grip, Cdep, Cf2, CG3008, mys, fs(1)h, hppy, CG10038,
Hsp70Bbb, Desat1, CG46427, CG17207, CG4610, bsd, CG18259, ref(2)P, Wdr59, Tat, Shc, scu, Swt1, CG17712, CG17648, ball, His2Av, rpk, Dlip2, PI31, Ccdc85, CG31493, lmgB, lmgA, CG17834,
Snx16, CG4984, CG4975, Map205, DCTN6-p27, Lpt, CG5339, epsilonCOP, KFase, Torsin, Cbp80, CG15525, CG11504, Dpm1, CG10137, bmm, Tdrd3, wac, DIP2, Rap1, HSPC300, CG9467, CG8526, CG3163, CG10809,
Aatf, Hira, CG9003, CG34228, CG11342, Cdk2, CG31955, CG2818, eIF2gamma, Su(var)3-9, Set, Rpp25, MICAL-like, CG17266, CG11267, tweek, eIF1, RpL28, osi, Or9a, Neb-cGP, mask, Spase22-23, SmD3, Oda,
Acp95EF, nmo, Pop4, pasi1, Sec13, Pax, CG43102, CG13085, Alp12, ATPsynCF6, blw, CG42260, Fen1, Dek, Sf3a2, CG42588, a6, Son, Kap-alpha3, flr, CG10222, Gnpat, Atg14, Ptp52F, Lis-1

Factor: Kr-h1 (Kruppel homolog 1)
